hsa-miR-224-5p
Homo sapiens, DIANA-TarBase v9

Targets supported by HITS-CLIP (109):
- E2F5 (E2F transcription factor 5)
- MYT1 (myelin transcription factor 1)
- HENMT1 (HEN methyltransferase 1)
- PCNX1 (pecanex 1)
- CSRNP3 (cysteine and serine rich nuclear protein 3)
- DNAJC21 (DnaJ heat shock protein family (Hsp40) member C21)
- SYNE1 (spectrin repeat containing nuclear envelope protein 1)
- OGFRL1 (opioid growth factor receptor like 1)
- LNPEP (leucyl and cystinyl aminopeptidase)
- LAMA2 (laminin subunit alpha 2)
- CLN8 (CLN8 transmembrane ER and ERGIC protein)
- CREBL2 (cAMP responsive element binding protein like 2)
- PIGT (phosphatidylinositol glycan anchor biosynthesis class T)
- MYSM1 (Myb like, SWIRM and MPN domains 1)
- FBXL5 (F-box and leucine rich repeat protein 5)
- UBXN7 (UBX domain protein 7)
- MIPEP (mitochondrial intermediate peptidase)
- USP47 (ubiquitin specific peptidase 47)
- HERC1 (HECT and RLD domain containing E3 ubiquitin protein ligase family member 1)
- NNT (nicotinamide nucleotide transhydrogenase)
- AUTS2 (activator of transcription and developmental regulator AUTS2)
- ZNF318 (zinc finger protein 318)
- RAP1GDS1 (Rap1 GTPase-GDP dissociation stimulator 1)
- NRG3 (neuregulin 3)
- STIM2 (stromal interaction molecule 2)
- EMC2 (ER membrane protein complex subunit 2)
- EIF4A1 (eukaryotic translation initiation factor 4A1)
- MYLIP (myosin regulatory light chain interacting protein)
- LIFR (LIF receptor subunit alpha)
- SCAI (suppressor of cancer cell invasion)
- IFT80 (intraflagellar transport 80)
- NT5C1B-RDH14 (NT5C1B-RDH14 readthrough)
- PRUNE2 (prune homolog 2 with BCH domain)
- NSD3 (nuclear receptor binding SET domain protein 3)
- WWP1 (WW domain containing E3 ubiquitin protein ligase 1)
- NT5C2 (5'-nucleotidase, cytosolic II)
- PRKACB (protein kinase cAMP-activated catalytic subunit beta)
- NBEA (neurobeachin)
- CUL4B (cullin 4B)
- HDAC5 (histone deacetylase 5)
- TRPC3 (transient receptor potential cation channel subfamily C member 3)
- NFIX (nuclear factor I X)
- PPP3CB (protein phosphatase 3 catalytic subunit beta)
- PALS2 (protein associated with LIN7 2, MAGUK p55 family member)
- KRIT1 (KRIT1 ankyrin repeat containing)
- STK4 (serine/threonine kinase 4)
- MYCBP (MYC binding protein)
- ALDOA (aldolase, fructose-bisphosphate A)
- NEDD4L (NEDD4 like E3 ubiquitin protein ligase)
- ITPR1 (inositol 1,4,5-trisphosphate receptor type 1)
- BLTP1 (bridge-like lipid transfer protein family member 1)
- SLMAP (sarcolemma associated protein)
- AGPAT5 (1-acylglycerol-3-phosphate O-acyltransferase 5)
- PRKX (protein kinase cAMP-dependent X-linked catalytic subunit)
- DENND4C (DENN domain containing 4C)
- UBR3 (ubiquitin protein ligase E3 component n-recognin 3)
- C11orf87 (chromosome 11 open reading frame 87)
- LONP2 (lon peptidase 2, peroxisomal)
- DIS3L (DIS3 like exosome 3'-5' exoribonuclease)
- ZCCHC4 (zinc finger CCHC-type containing 4)
- SIK2 (salt inducible kinase 2)
- WDR47 (WD repeat domain 47)
- SANBR (SANT and BTB domain regulator of CSR)
- DTX3L (deltex E3 ubiquitin ligase 3L)
- STRN3 (striatin 3)
- ARPC5L (actin related protein 2/3 complex subunit 5 like)
- LONRF1 (LON peptidase N-terminal domain and ring finger 1)
- CELSR2 (cadherin EGF LAG seven-pass G-type receptor 2)
- ENSG00000274944
- KDM6A (lysine demethylase 6A)
- PRDM2 (PR/SET domain 2)
- PCNX4 (pecanex 4)
- TANC2 (tetratricopeptide repeat, ankyrin repeat and coiled-coil containing 2)
- DUSP10 (dual specificity phosphatase 10)
- HIVEP2 (HIVEP zinc finger 2)
- KBTBD11-OT1 (KBTBD11 overlapping transcript 1)
- SENP3-EIF4A1 (SENP3-EIF4A1 readthrough (NMD candidate))
- BMPR2 (bone morphogenetic protein receptor type 2)
- STXBP5 (syntaxin binding protein 5)
- SLC12A6 (solute carrier family 12 member 6)
- BAZ2B (bromodomain adjacent to zinc finger domain 2B)
- POLR1A (RNA polymerase I subunit A)
- CNKSR2 (connector enhancer of kinase suppressor of Ras 2)
- ERO1B (endoplasmic reticulum oxidoreductase 1 beta)
- SCN3A (sodium voltage-gated channel alpha subunit 3)
- EPB41L3 (erythrocyte membrane protein band 4.1 like 3)
- NTRK2 (neurotrophic receptor tyrosine kinase 2)
- LSM6 (LSM6 homolog, U6 small nuclear RNA and mRNA degradation associated)
- FAM162A (family with sequence similarity 162 member A)
- TIAM2 (TIAM Rac1 associated GEF 2)
- TULP4 (TUB like protein 4)
- C2orf80 (chromosome 2 open reading frame 80)
- MRPS30 (mitochondrial ribosomal protein S30)
- CHGB (chromogranin B)
- C17orf58 (chromosome 17 open reading frame 58)
- NAA25 (N-alpha-acetyltransferase 25, NatB auxiliary subunit)
- RALGPS2 (Ral GEF with PH domain and SH3 binding motif 2)
- ERLIN2 (ER lipid raft associated 2)
- SAMD8 (sterile alpha motif domain containing 8)
- TLE3 (TLE family member 3, transcriptional corepressor)
- HIPK2 (homeodomain interacting protein kinase 2)
- SLC25A26 (solute carrier family 25 member 26)
- SLC9A6 (solute carrier family 9 member A6)
- MSL1 (MSL complex subunit 1)
- BCL6 (BCL6 transcription repressor)
- NYAP2 (neuronal tyrosine-phosphorylated phosphoinositide-3-kinase adaptor 2)
- RDH14 (retinol dehydrogenase 14)
- PRLR (prolactin receptor)
- MAPK8 (mitogen-activated protein kinase 8)

Targets supported by HITS-CLIP, Microarrays (2):
DPYSL2, NECAP1

Targets supported by HITS-CLIP, Microarrays, PAR-CLIP (1):
CYRIB

Targets supported by HITS-CLIP, Microarrays, PAR-CLIP, sRNA-Seq (1):
LAPTM4A

Targets supported by HITS-CLIP, Microarrays, qCLASH, sRNA-Seq (1):
- C5orf15 (chromosome 5 open reading frame 15)

Targets supported by HITS-CLIP, Microarrays, sRNA-Seq (2):
- INSIG1 (insulin induced gene 1)
- MMGT1 (membrane magnesium transporter 1)

Targets supported by HITS-CLIP, PAR-CLIP (19):
AHDC1, ATL3, B4GALT5, BIRC6, CD2AP, CSRP1, CSTF1, DYRK1A, ENSG00000284057, FERMT2, LASP1, LOC112694756, NFAT5, PDK3, PPP2R5A, RAB11FIP4, TAOK1, TRIB1, USP6NL

Targets supported by HITS-CLIP, PAR-CLIP, qCLASH (1):
ITM2B

Targets supported by HITS-CLIP, PAR-CLIP, sRNA-Seq (9):
STRAP WAPL TOPBP1 SF3B1 ACTR3 COX7A2 NUFIP2 DSP ENO1

Targets supported by HITS-CLIP, qCLASH (2):
- PIAS1 (protein inhibitor of activated STAT 1)
- UBE2Z (ubiquitin conjugating enzyme E2 Z)

Targets supported by HITS-CLIP, qCLASH, sRNA-Seq (1):
KPNB1

Targets supported by HITS-CLIP, sRNA-Seq (40):
- ADD3 (adducin 3)
- AMD1 (adenosylmethionine decarboxylase 1)
- BMI1 (BMI1 proto-oncogene, polycomb ring finger)
- BRIX1 (biogenesis of ribosomes BRX1)
- BZW1 (basic leucine zipper and W2 domains 1)
- CALM1 (calmodulin 1)
- CCNG1 (cyclin G1)
- CFL2 (cofilin 2)
- CHD1 (chromodomain helicase DNA binding protein 1)
- CSE1L (chromosome segregation 1 like)
- DNMT1 (DNA methyltransferase 1)
- ECPAS (Ecm29 proteasome adaptor and scaffold)
- FAR1 (fatty acyl-CoA reductase 1)
- GTF3C5 (general transcription factor IIIC subunit 5)
- ILRUN (inflammation and lipid regulator with UBA-like and NBR1-like domains)
- MAGED1 (MAGE family member D1)
- MCFD2 (multiple coagulation factor deficiency 2, ER cargo receptor complex subunit)
- MTDH (metadherin)
- MTHFD2 (methylenetetrahydrofolate dehydrogenase (NADP+ dependent) 2, methenyltetrahydrofolate cyclohydrolase)
- NOP56 (NOP56 ribonucleoprotein)
- OGT (O-linked N-acetylglucosamine (GlcNAc) transferase)
- OSBPL11 (oxysterol binding protein like 11)
- PAFAH1B1 (platelet activating factor acetylhydrolase 1b regulatory subunit 1)
- PKN2 (protein kinase N2)
- PPIL1 (peptidylprolyl isomerase like 1)
- PRP4K (pre-mRNA processing factor kinase PRP4K)
- PTP4A2 (protein tyrosine phosphatase 4A2)
- RAP2C (RAP2C, member of RAS oncogene family)
- RPIA (ribose 5-phosphate isomerase A)
- SEC31A (SEC31 homolog A, COPII component)
- SNX17 (sorting nexin 17)
- SUZ12 (SUZ12 polycomb repressive complex 2 subunit)
- TAF13 (TATA-box binding protein associated factor 13)
- TNKS2 (tankyrase 2)
- TOPORS (TOP1 binding arginine/serine rich protein, E3 ubiquitin ligase)
- WAC (WW domain containing adaptor with coiled-coil)
- XRCC1 (X-ray repair cross complementing 1)
- XRCC6 (X-ray repair cross complementing 6)
- ZFAND3 (zinc finger AN1-type containing 3)
- ZMYM4 (zinc finger MYM-type containing 4)

Targets supported by Luciferase Reporter Assay (2):
DNM1L, EDNRA

Targets supported by Luciferase Reporter Assay, PAR-CLIP (1):
EYA4

Targets supported by Luciferase Reporter Assay, PAR-CLIP, sRNA-Seq (1):
- AP2M1 (adaptor related protein complex 2 subunit mu 1)

Targets supported by Luciferase Reporter Assay, Western Blot (1):
PEBP1

Targets supported by Microarrays (218):
OXTR, ATP2B4, TMC7, HINT2, MAPKAPK3, UPP1, HMGN4, IFI44L, NEK7, NOP10, RNF13, H2AC15, ORM2, GSTA4, CDC20, TYMS, H3C1, SCOC, SOD1, MAD2L1BP, LXN, SGPL1, ATP6V0E2, CTNS, ATP8B2,
EBP, H1-2, CDC50A, CCDC69, CLDN11, H2BC3, ADAMTS1, EPCAM, PLCD3, PAPSS2, REG1B, GRB10, PDK1, H4C15, OPN1LW, H2AC21, H2BC9, TFF2, ARL5B, VEGFC, SLFN11, TMEM230, FIBP, OR4K5, NAA38,
ZNF385D, TSPAN17, MNS1, SELENOM, JUND, HCAR1, NDUFA8, SLC17A5, THBS1, RRAS, CDH7, EMP3, EPGN, CDS2, ANK3, ELK3, ASH2L, MT-ND6, SYT11, ZNF90, SLPI, TMEM14A, TCTN3, SLC37A4, ZNF814,
H2BC14, TMEM45A, C10orf55, OR4N2, EYS, IPO7, C12orf57, EIF3E, MAP1A, PIMREG, DHX33, LIPA, TADA3, F2RL1, NRM, PRKD2, OR4K13, RPL10A, SPCS3, UNC119B, OR4C13, CARD17P, MUC1, MCM5, MOXD1,
FGFBP1, CLTB, SERPINB7, UBAC1, CTH, LRRCC1, CHST14, UNG, AKR1C2, G6PC3, UBE2J1, TBCB, PRDX3, MLLT11, PCNA, PSMB5, TMEM14B, IFIT2, NAV2, RANBP1, CYSTM1, CCN3, PRADC1, MYPN, IL6R,
ABHD10, CRIP2, IL18, EPAS1, H2AX, MCM2, NECAB1, MTCH2, CENPM, MTRR, KRT7, NSF, ATP1B3, EFNB3, TSEN15, SPPL3, MMD, FBXO27, MBD2, KMO, GNAQ, PRIM1, HSD17B11, OSBP2, PTGFR,
H2AC20, POLR3G, S100A13, GEM, H2BC13, MAD2L1, PLPPR5, CYB561A3, SLC35A5, ZDHHC24, MARCKS, ITGA3, TMEM14C, SPTSSB, DSG2, DND1, CDK2AP2, ID1, ETHE1, KIF23, BIVM, MGST3, ALDOC, SREBF2, NEFL,
TMEM154, SEMA3C, EMD, TAF10, PFKFB4, H4C5, ATRAID, GPR87, ACAT1, DNAJC12, MAP7D2, OR2J3, H2AC14, ENAM, FAM50A, H3C7, PHPT1, SEMA3A, S100A3, GOLM1, GJB3, CALB1, ZDHHC4, CDA, LETMD1,
C1orf116, MRPL45, RGS4, H4C1, SIVA1, H2BC7, ARL6IP6, SLC44A1, NUPR1, SH3KBP1, PEX39, ELF3, LGALS3, GPR180, TGM2, LRATD1, H4C14, PRXL2C

Targets supported by Microarrays, PAR-CLIP (6):
ANKRD52, EFNA3, H1-3, KDELR3, P3H2, TMEM156

Targets supported by Microarrays, PAR-CLIP, sRNA-Seq (12):
- ARL6IP1 (ARL6 interacting reticulophagy regulator 1)
- CDK4 (cyclin dependent kinase 4)
- CORO1C (coronin 1C)
- ID3 (inhibitor of DNA binding 3)
- IMPDH2 (inosine monophosphate dehydrogenase 2)
- MAF1 (MAF1 negative regulator of RNA polymerase III)
- MGAT4B (alpha-1,3-mannosyl-glycoprotein 4-beta-N-acetylglucosaminyltransferase B)
- PITHD1 (PITH domain containing 1)
- RRM2 (ribonucleotide reductase regulatory subunit M2)
- SNAPIN (SNAP associated protein)
- TMED10 (transmembrane p24 trafficking protein 10)
- ZDHHC20 (zDHHC palmitoyltransferase 20)

Targets supported by Microarrays, Western Blot (1):
API5

Targets supported by Microarrays, qCLASH (5):
TPI1, CETN2, RPS16, H3-5, IGFBP3

Targets supported by PAR-CLIP (259):
KBTBD4, MEX3C, RIC8A, WDR19, FHL2, MYNN, AGO2, GPANK1, IRS1, PSME2, DOP1A, EZH1, TTC27, CEP250, MREG, ELOC, PRR14L, ATP1A3, AMBRA1, POLDIP3, ATP6V1D, ZYG11B, IQSEC1, PURB, ZC3H10,
CAV1, DLG5, RNF34, TSSC4, B4GALT4, SGCB, NRBP1, BSCL2, CC2D1A, C5orf46, ABHD2, IL17RB, RNASEH2A, KAT6A, LMO4, ERBIN, ARID5B, DNAAF5, NSD2, BRPF3, SLC25A25, FYTTD1, BTG2, NUP58, CUL4A,
VPS54, FMN1, ZNRD2, TMEM132E, SEMA7A, UFD1, KRAS, MTX1, ARHGAP5, RAI1, ANKRD11, MAFG, MAPK7, NXF1, TERF2, SYMPK, SLC71A1, ZNF800, ADSS1, HIPK3, OPA1, DDX52, SESN1, AP5M1, SMUG1,
DUSP8, SIAH2, MAPK6, B3GNT5, SCAMP1, EPHA2, UBN2, PYM1, TNRC6A, MGA, ZKSCAN1, SLC20A2, CCNT2, MAPKAPK5, FN1, KMT2D, KLF13, DLG1, MIMS1, COG7, IGF2BP2, ELAVL2, HSPBAP1, IL1A, FAM149B1,
MAFB, L3MBTL2, TFAP2C, CHSY1, SERTAD2, VTI1B, CCDC85C, GDF15, ZBTB10, USP42, FHIP2A, FOXRED1, NFYB, NKX3-1, PXDN, NUDT3, CDKN2C, PSMF1, UBN1, PMS1, USP28, SMYD5, PKP3, FSTL5, CTSL,
NUMB, RC3H2, OSBPL9, PHLPP1, NR4A1, VCAN, TMTC3, LIN52, DMAC2, HARS2, TIMM29, BSDC1, PDE4D, EP300, IGF2R, PIPOX, ASAP1, FAM135A, ITPRID2, GRK2, ITGB5, PRR5L, POLR2F, SLC33A1, RBM27,
SMCO4, SCARB2, GTF2H5, MKNK2, GMPPA, YIF1B, ITPRIP, RAPGEF1, ARHGAP32, TENT5A, TTC17, DPF2, CREBRF, ALDH3A2, POU2F1, IL6ST, GPR39, STARD3NL, TTPAL, LRRC41, STYX, TXNDC5, TMEM178B, TICRR, MON1B,
POLR3H, RRM2B, ELL2, EP400, RNF213, MTRNR2L5, ERCC3, AHNAK, CENPO, SACK1D, SCP2, TMEM107, ERCC2, ZNF432, ABHD4, ARHGAP35, TMEM170A, KDM3A, NOP2, SUCO, SLC41A3, KLC1, JMJD1C, RAB5B, TSC22D2,
FRS2, SLC25A37, SKP2, PRRG1, CHD8, ZNF367, CDK10, FRYL, RAG1, SCMH1, POP4, MCF2L, PLAG1, SLC25A22, HIVEP1, ARFGEF2, TSC22D1, ZFP36L1, ARHGAP11A, TAF1, EDEM3, CHMP2B, CDYL2, STOM, RRP8,
HOXD8, NR3C1, MYPOP, TBC1D13, SMURF2, WSB1, HECTD1, CEP97, DHRSX, TMPPE, MED6, ATXN7L3, PRC1, FAM168A, HOXB3, HAPSTR1, JADE1, SENP1, FLNB, MORC4, ADAM15, USP36, C6orf132, ALG9, DIDO1,
EHD4, FARP1, PPP1R11, MED28, ZBED3, DUSP1, TGFBR2, VDR, KDM2A

Targets supported by PAR-CLIP, qCLASH (5):
RLIG1, DCBLD2, TXNIP, UBR4, CDK6

Targets supported by PAR-CLIP, qCLASH, sRNA-Seq (4):
EIF3A, PAICS, MEN1, SERBP1

Targets supported by PAR-CLIP, sRNA-Seq (252):
SUPT6H, SEC62, AP3D1, PKM, OSBP, SSRP1, ACP1, LENG8, RAC3, ATP6AP1, LRRC58, CENPF, XPO1, HMGXB4, NPEPPS, USP1, PDIA6, CAD, TOMM70, SLTM, MTPN, USP10, CCT7, TFDP1, SURF2,
CLINT1, PRPF3, CKS1B, PRDX1, HYOU1, APPL1, DPH2, IDH1, RFC3, TRAPPC1, PGK1, KDM5C, PPP4R3A, PPP4C, STT3B, DHX38, PTBP1, HP1BP3, CALD1, PGRMC1, UBE2D3, KHDRBS1, MLF2, TMEM248, ATAD2,
ACTB, NUCKS1, ERLIN1, HNRNPC, RHOB, CCDC47, YOD1, OBI1, IPO9, RAN, ACTR8, CDC123, XBP1, PYCR1, REPIN1, ANP32B, STRN4, TAF5L, ALDH18A1, CNOT3, ATP6V0E1, LBR, DRG1, SRPRA, TP53,
DEDD, FTH1, SELENON, RNF138, APH1A, MRPS2, ADAR, KARS1, GTF3C1, WARS1, EIF3B, TUBA1B, KDELR2, TPT1, ELAVL1, G3BP2, RTCB, RAB1A, RPN1, GPATCH4, ODC1, STMN1, TALDO1, ZFP36L2, FHL1,
RRBP1, PPP4R2, HNRNPUL1, TOP2A, PPP1CA, UBE4A, CASC3, NECTIN2, CLSTN1, HDGF, MCM3, CBX3, SON, CANX, DHCR24, QARS1, SRPK1, MAML1, PTPRU, AFF4, UQCRH, PYGL, MYBBP1A, SMAD5, SQSTM1,
PRDM4, POLR2G, NUP153, BAZ1B, SRRM2, EXOC8, GRB2, PSAT1, DDX3X, NOL10, MT-ND3, SCD, DHX15, NAP1L1, EZR, RPL13, UBQLN1, EIF4H, HLA-B, GNL2, ANKRD17, SLBP, SLC7A1, USP11, MAP4K4,
PITPNA, CTPS1, NELFCD, SMC1A, RFX5, RNF40, PPP1CC, FAM53C, TPX2, RAB35, SF3B2, LMAN1, PPP1R9B, GLO1, SH3GLB1, HUWE1, SPEN, CTDSP2, LAMTOR1, USP22, CEBPG, EXOSC10, CSNK1A1, ACLY, SMG7,
ESYT1, MRPS7, ATXN7L3B, CLPTM1, MARS1, RBM15B, URB2, PFKM, FLII, SMARCD1, SNX3, IRF2BP2, PTPRF, SOX4, WTAP, ZC3H15, MSH6, HLA-A, GANAB, RBM25, PDCD6IP, ADNP, PARP1, CENPB, GHITM,
PSME4, DCAF16, COX6B1, PDIA3, NARS1, USP48, STIP1, TUFM, FKBP10, RPL27A, CNOT9, MRPL4, TARDBP, TRA2B, PSMD3, DYNC2I2, ATP1A1, TOR3A, RECQL4, GAPDH, WDR6, FANCD2, PTBP3, METAP2, YWHAG,
CLIC4, CFL1, SYNCRIP, RABEP1, PSMD14, ATF4, CERS2, CDK1, PPP2R1A, RRM1, GPBP1, CRK, BEX4, SRSF9, HNRNPAB, PPP3CA, CTNNB1, PSAP, XPO5, ASCC3, NDUFS3, EIF4G2, ATAD3A, RB1CC1, HCCS,
PPP2R2A, PSMC4

Targets supported by qCLASH (48):
EIF4EBP1, YAP1, DR1, CRNKL1, EFR3A, SEMA3E, MYOF, ARHGAP42, BAG6, GPT2, FAM91A1, SSH1, GFPT1, RPL8, TRPA1, XRN2, ATAD2B, CENPC, NRDC, ARL8B, BOD1L1, AFG3L2, ARHGEF12, RAB29, SEPTIN10,
IREB2, DBF4, TIMP2, PSMD6, SIKE1, SEC24A, IL31RA, DVL2, ATG2B, HIC1, SLC30A1, DNM2, EIF2AK4, SHISA9, STARD7, FTL, OGA, FEM1B, RTN4IP1, EHHADH, KIF5B, KIF13A, XPO7
